Disease: Metastatic Bile Duct Carcinoma
Species: Homo sapiens
Database: DisGeNET, all sources
UMLS: C4684879
Class: Neoplastic Process

Score below 0.1, mostly text-mined (7):
- CYP2A6 (cytochrome P450 family 2 subfamily A member 6)
- KRAS (KRas proto-oncogene, GTPase)
- MET (MET proto-oncogene, receptor tyrosine kinase)
- POU2F1 (POU class 2 homeobox 1)
- MAP2K7 (mitogen-activated protein kinase kinase 7)
- SLC22A1 (solute carrier family 22 member 1)
- CD274 (CD274 molecule)
